Gene set: regulation of dendrite morphogenesis (GO:0048814)
Species: Danio rerio
Database: FishEnrichr library GO Biological Process 2018
Set type: genes annotated to a Gene Ontology biological process

Genes (12):
- arhgap44b (Rho GTPase activating protein 44b)
- fmr1 (fragile X messenger ribonucleoprotein 1)
- fxr1 (FMR1 autosomal homolog 1)
- fxr2 (FMR1 autosomal homolog 2)
- hecw1b (HECT, C2 and WW domain containing E3 ubiquitin protein ligase 1b)
- hecw2a (HECT, C2 and WW domain containing E3 ubiquitin protein ligase 2a)
- hecw2b (HECT, C2 and WW domain containing E3 ubiquitin protein ligase 2b)
- kctd12
- nedd4a (NEDD4 E3 ubiquitin protein ligase a)
- nedd4l (NEDD4 like E3 ubiquitin protein ligase)
- si:ch211-114m9
- ulk2 (unc-51 like autophagy activating kinase 2)
